Organism: Homo sapiens
Source: GenCC gene-disease validity submissions

Genes (1):
- RET (ret proto-oncogene): definitive (autosomal dominant, ClinGen) PMID:7977365 PMID:9294615; strong (autosomal dominant, Labcorp Genetics (formerly Invitae)) PMID:1672289 PMID:2886918; supportive (autosomal dominant, Orphanet) PMID:20301434 PMID:20833330; definitive (autosomal dominant, G2P) PMID:11788682

Disease: multiple endocrine neoplasia type 2B
Identifier: MONDO:0008082
